# cellular response to nutrient levels

Organism: Aspergillus nidulans FGSC A4
Source: Gene Ontology annotations
Aspect: biological process
Evidence codes: IMP mutant phenotype

Any process that results in a change in state or activity of a cell (in terms of movement, secretion, enzyme production, gene expression, etc.) as a result of a stimulus reflecting the presence, absence, or concentration of nutrients.

Genes annotated directly (1):
- ANIA_08262 (protein gprH): acts upstream of or within, IMP PMID:26179439

Further genes annotated to more specific terms (55):
acuK, aldA, ANIA_00439, ANIA_00953, ANIA_01812, ANIA_02180, ANIA_02238, ANIA_02244, ANIA_02278, ANIA_02731, ANIA_03646, ANIA_04080, ANIA_04255, ANIA_04315, ANIA_04639, ANIA_04876, ANIA_05708, ANIA_05728, ANIA_05889, ANIA_05912, ANIA_06191, ANIA_07321, ANIA_08701, ANIA_08796, ANIA_08836,
ANIA_10213, ANIA_10734, ANIA_11058, atg1, atg5, atg7, atg8, catA, cpcB, cpcC, creB, creC, flbD, katG, kin28, LSM4, mirB, mirC, nmrA, npr3, prnC, prnD, psrA, sidA, sidC,
snf4, sod2, sodA, ste20, treB

Identifier: GO:0031669
Parent terms: is a response to nutrient levels; is a cellular response to stimulus
Child terms with annotated genes: cellular response to starvation (51); cellular response to nutrient (4); cellular response to nitrogen levels (8)
